GO term: cell-cell recognition
Species: Gallus gallus
Database: Gene Ontology annotations
Description: Cell recognition between cells. May involve the formation of specialized cell junctions.
Identifier: GO:0009988
Parent terms: is a cell recognition
Child terms with annotated genes: immunological synapse formation (3); sperm-egg recognition (16)
Aspect: biological process
Evidence codes: IEA electronic annotation

Genes annotated directly (1):
- ST6GALNAC6 (ST6 N-acetylgalactosaminide alpha-2,6-sialyltransferase 6): involved in, IEA

Further genes annotated to more specific terms (19):
- A0A8V0ZJ05
- A0A8V0ZYU1
- ADAM32 (ADAM metallopeptidase domain 32)
- ADAM32L1 (ADAM metallopeptidase domain 32-like 1)
- ADAM32L2 (ADAM metallopeptidase domain 32-like 2)
- CD81 (CD81 molecule)
- CD9 (CD9 molecule)
- FETUB (fetuin B)
- LOC425470 (zona pellucida-binding protein 2-like)
- MSN (moesin)
- PRF1 (perforin 1)
- TMEM81 (transmembrane protein 81)
- VDAC2 (voltage dependent anion channel 2)
- ZP1 (zona pellucida glycoprotein 1)
- ZP2 (zona pellucida glycoprotein 2)
- ZP3 (zona pellucida sperm-binding protein 3)
- ZP3L2 (zona pellucida sperm-binding protein 3-like)
- ZPBP1 (zona pellucida binding protein 1)
- ZPBP2 (zona pellucida binding protein 2)
